Organism: Canis lupus familiaris
Source: Gene Ontology annotations
Aspect: biological process
Evidence codes: IBA biological aspect of ancestor; IEA electronic annotation

Genes annotated directly: involved in, IBA (10):
HEY2, BHLHE40, HES3, HES5, BHLHE41, HES7, HES6, HELT, HEYL, HES2

Genes annotated directly: involved in, IEA (5):
- LOC609557
- HOXB3 (homeobox B3)
- DLL4 (delta like canonical Notch ligand 4)
- CELSR2 (cadherin EGF LAG seven-pass G-type receptor 2)
- PCSK5 (proprotein convertase subtilisin/kexin type 5)

Genes annotated directly: involved in, IBA; IEA (18):
HOXB6, A0A8I3NZU7, HOXC4, HOXD9, HOXA4, HOXB5, HOXA6, HOXB9, HOXB4, HOXA5, HOXB7, HOXD4, HOXD3, HOXC6, HOXC5, HOXA3, HOXA7, HOXA9

Further genes annotated to more specific terms (36):
TDRD5, WNT5A, TBX18, LOC490387, TDRD1, CRB2, TASOR, FOXB1, COBL, ATP6AP2, DAND5, DDIT3, PRICKLE1, TDRD6, CER1, CDX1, TBXT, MESP2, TIFAB, TDRKH, PLD6, SEMA3C, NKX3-1, CDX2, LEFTY1,
NOG, TDRD7, LHX1, FZD5, CDX4, NEUROG1, KRIT1, MESP1, FOXC2, SIX2, TAF10

GO term: anterior/posterior pattern specification
The regionalization process in which specific areas of cell differentiation are determined along the anterior-posterior axis. The anterior-posterior axis is defined by a line that runs from the head or mouth of an organism to the tail or opposite end of the organism.
Identifier: GO:0009952
Parent terms: is a regionalization
Child terms with annotated genes: somitogenesis (11); thorax and anterior abdomen determination (2); anterior/posterior axis specification (25); rostrocaudal neural tube patterning (1); neural plate anterior/posterior regionalization (2)
